Relations of Homo sapiens CASP6 in curated interaction databases, through Pathway Commons

CASP6 interacts with ACIN1 (BIND) [PMID 16179924]; ACTL7B (IntAct) [PMID 32814053]; ADAL (IntAct) [PMID 32814053]; ADAMTSL4 (IntAct) [PMID 32814053]; AK8 (IntAct) [PMID 32814053]; AKR1C8 (IntAct) [PMID 32814053]; ALKBH3 (IntAct) [PMID 32814053]; AMDHD2 (IntAct) [PMID 32814053]; ANKEF1 (IntAct) [PMID 32814053]; ANXA4 (IntAct) [PMID 32814053]; APOA4 (IntAct) [PMID 32814053]; APOBEC4 (IntAct) [PMID 32814053]; APP (IntAct/BioGRID/HPRD) [PMID 10438520, 25241761]; ARL6IP4 (IntAct) [PMID 32814053]; ASCL4 (IntAct) [PMID 32814053]; ATF4 (IntAct) [PMID 32814053]; ATG10 (IntAct) [PMID 32814053]; ATG16L1 (IntAct) [PMID 24553140]; BAAT (IntAct) [PMID 32814053]; BCAT1 (IntAct) [PMID 32814053]; BCHE (IntAct) [PMID 32814053]; BIRC6 (BIND) [PMID 15200957]; BRWD1 (IntAct) [PMID 32814053]; BTBD9 (IntAct) [PMID 32814053]; C10orf88 (IntAct) [PMID 32814053].
CASP6 interacts with C11orf54 (IntAct) [PMID 32814053]; C1D (IntAct) [PMID 32814053]; C3orf36 (IntAct) [PMID 32814053]; C4orf33 (IntAct) [PMID 32814053]; CAPN2 (IntAct) [PMID 32814053]; CAPN3 (IntAct) [PMID 32814053]; CASP10 (BioGRID/HPRD) [PMID 8962078]; CASP3 (IntAct/DIP/BioGRID/HPRD) [PMID 8900201, 10205159, 18723680, 25241761]; CASP7 (IntAct/DIP) [PMID 18723680]; CASP8 (BioGRID/HPRD) [PMID 8962078, 11832478, 12232792]; CBX4 (IntAct) [PMID 32814053]; CCNC (IntAct) [PMID 32814053]; CD209 (IntAct) [PMID 32814053]; CDC23 (IntAct) [PMID 32814053]; CDKN2C (IntAct) [PMID 32814053]; CDS2 (IntAct) [PMID 32814053]; CFAP100 (IntAct) [PMID 32814053]; CFLAR (HPRD) [PMID 9228018]; CHD3 (IntAct/BioGRID/HPRD) [PMID 16169070]; CHMP7 (IntAct) [PMID 32814053]; CIAO2B (IntAct) [PMID 32814053]; CIART (IntAct) [PMID 32814053]; CIMAP1D (IntAct) [PMID 32814053]; CITED1 (IntAct) [PMID 32814053]; CLTA (IntAct) [PMID 32814053].
CASP6 interacts with CNST (IntAct) [PMID 32814053]; COA7 (IntAct) [PMID 32814053]; COL2A1 (IntAct) [PMID 32814053]; COPS6 (BioGRID) [PMID 17337451]; CRCT1 (IntAct) [PMID 32814053]; CROT (IntAct) [PMID 32814053]; CRYAB (BioGRID) [PMID 23074197]; CRYBB3 (IntAct) [PMID 32814053]; CTNNB1 (IntAct) [PMID 32814053]; CYBRD1 (IntAct) [PMID 32814053]; DCAF7 (IntAct) [PMID 32814053]; DLX3 (IntAct) [PMID 32814053]; DNAJA3 (IntAct) [PMID 32814053]; DPF1 (IntAct) [PMID 32814053]; DPYSL5 (IntAct) [PMID 32814053]; DSP (HPRD) [PMID 15500642]; E2F8 (IntAct) [PMID 32814053]; EEF1DP3 (IntAct) [PMID 32814053]; EIF2S1 (HPRD) [PMID 10734073]; EIF3F (IntAct) [PMID 32814053]; EIF3I (IntAct) [PMID 32814053]; ELL2 (IntAct) [PMID 32814053]; EML1 (IntAct) [PMID 32814053]; EPHA4 (BioGRID) [PMID 35831314]; ESRP1 (IntAct) [PMID 32814053].
CASP6 interacts with FAM135B (IntAct) [PMID 32814053]; FAM177A1 (IntAct) [PMID 32814053]; FAM9A (IntAct) [PMID 32814053]; FERRY3 (IntAct) [PMID 32814053]; FGD5 (IntAct) [PMID 32814053]; FGF21 (IntAct) [PMID 32814053]; GABPB1 (IntAct) [PMID 32814053]; GBP3 (BioGRID) [PMID 33961781]; GLYR1 (IntAct) [PMID 32814053]; GNB4 (IntAct) [PMID 32814053]; H3-5 (IntAct) [PMID 32814053]; HACD2 (BioGRID) [PMID 33961781]; HAUS8 (IntAct) [PMID 32814053]; HELLS (IntAct) [PMID 32814053]; HNF4A (BIND) [PMID 14988562]; HSPBAP1 (IntAct) [PMID 32814053]; HSPD1 (HPRD) [PMID 10205159]; HTT (BIND/IntAct/HPRD) [PMID 10770929, 14713958, 32814053]; IKBKG (IntAct/BioGRID) [PMID 21988832]; IL26 (BioGRID) [PMID 33961781]; IQCF1 (IntAct) [PMID 32814053]; IQGAP1 (BIND) [PMID 16179924]; JADE3 (IntAct) [PMID 32814053]; JMJD7 (IntAct) [PMID 32814053]; JPT1 (IntAct) [PMID 32814053].
CASP6 interacts with KARS1 (BIND) [PMID 16179924]; KCTD17 (IntAct) [PMID 32814053]; KLHDC4 (IntAct) [PMID 32814053]; KLHL3 (IntAct) [PMID 32814053]; KLHL36 (IntAct) [PMID 32814053]; KRBOX4 (IntAct) [PMID 32814053]; KRT18 (HPRD) [PMID 9298992]; KRT222 (IntAct) [PMID 32814053]; KYNU (BioGRID) [PMID 35831314]; LAMP2 (IntAct) [PMID 32814053]; LGALS9C (IntAct) [PMID 32814053]; LHX5 (IntAct) [PMID 32814053]; LINC00518 (IntAct) [PMID 32814053]; LIPT1 (IntAct) [PMID 32814053]; LMNA (HPRD) [PMID 8978814]; LMNB1 (HPRD) [PMID 11901153]; LNX1 (IntAct/BioGRID) [PMID 32296183]; LONRF2 (IntAct) [PMID 32814053]; LOXL4 (IntAct) [PMID 32814053]; LPAL2 (IntAct) [PMID 32814053]; LRRC56 (IntAct) [PMID 32814053]; LYNX1 (IntAct) [PMID 32814053]; MAL2 (IntAct) [PMID 32814053]; MAOB (IntAct) [PMID 32814053]; MAPK6 (IntAct/BioGRID) [PMID 21900206].
CASP6 interacts with MAPT (BioGRID/HPRD) [PMID 12888622, 15356202]; METTL15 (IntAct) [PMID 32814053]; MIEF2 (IntAct) [PMID 32814053]; MINDY1 (IntAct) [PMID 32814053]; MLST8 (IntAct) [PMID 32814053]; MPI (IntAct) [PMID 32814053]; MRI1 (IntAct) [PMID 32814053]; MRM1 (IntAct) [PMID 32814053]; MTPN (BioGRID) [PMID 33961781]; MYBPHL (IntAct) [PMID 32814053]; MYC (IntAct) [PMID 32814053]; NAA60 (IntAct) [PMID 32814053]; NAB2 (IntAct) [PMID 32814053]; NAGK (IntAct) [PMID 32814053]; NEDD4 (HPRD) [PMID 9593687]; NPEPL1 (IntAct) [PMID 32814053]; NTAQ1 (IntAct/BioGRID) [PMID 32296183]; NUAK1 (HPRD) [PMID 15273717]; NUCB1 (IntAct) [PMID 18154733]; NUCB2 (IntAct) [PMID 18154733]; NUDT1 (IntAct) [PMID 32814053]; NUP37 (IntAct) [PMID 32814053]; NUP43 (IntAct) [PMID 32814053]; NUP54 (IntAct) [PMID 32814053]; OGFOD2 (IntAct) [PMID 32814053].
CASP6 interacts with OTUD7B (IntAct) [PMID 32814053]; PARP10 (IntAct) [PMID 23305266]; PCYT1A (HPRD) [PMID 12052891]; PCYT2 (IntAct) [PMID 32814053]; PDE4A (IntAct) [PMID 32814053]; PER1 (IntAct) [PMID 32814053]; PHF11 (BioGRID) [PMID 33961781]; PHF23 (IntAct) [PMID 32814053]; PIN1 (IntAct/BioGRID) [PMID 21900206]; PITPNA (IntAct) [PMID 32814053]; PITPNB (IntAct) [PMID 32814053]; PKIA (IntAct/BioGRID) [PMID 32296183]; PLEKHG4 (IntAct) [PMID 32814053]; PLIN3 (IntAct) [PMID 32814053]; POLA2 (IntAct) [PMID 32814053]; POLR1D (IntAct) [PMID 32814053]; POLR2I (IntAct) [PMID 32814053]; PPARA (IntAct) [PMID 32814053]; PPL (HPRD) [PMID 15654952]; PPP1R11 (IntAct) [PMID 32814053]; PPP1R21 (IntAct) [PMID 32814053]; PRKAB2 (IntAct/BioGRID) [PMID 21988832]; PRKAG1 (IntAct) [PMID 32814053]; PRKCZ (HPRD) [PMID 11016947]; PRKN (BioGRID) [PMID 35256949].
CASP6 interacts with PROCA1 (IntAct) [PMID 32814053]; PSEN1 (HPRD) [PMID 10069390]; PSEN2 (HPRD) [PMID 9990034]; PSME3 (HPRD) [PMID 11859414]; PTGDS (IntAct) [PMID 32814053]; PTPN4 (IntAct) [PMID 32814053]; RAB2B (IntAct) [PMID 32814053]; RABGAP1L (IntAct) [PMID 32814053]; RANGRF (IntAct) [PMID 32814053]; RB1 (BIND/BioGRID/HPRD) [PMID 15735701]; RBBP4 (IntAct) [PMID 32814053]; RELA (IntAct) [PMID 32814053]; RGR (IntAct) [PMID 32814053]; RHEB (IntAct) [PMID 32814053]; RING1 (IntAct) [PMID 32814053]; RNF10 (IntAct) [PMID 32814053]; RNF31 (BioGRID) [PMID 32122970]; RPS4X (IntAct) [PMID 32814053]; RUSC1-AS1 (IntAct) [PMID 32814053]; RWDD2A (BioGRID) [PMID 33961781]; SATB1 (IntAct/BioGRID/HPRD) [PMID 11463840, 18408014]; SCAMP1 (IntAct) [PMID 32814053]; SCP2 (IntAct) [PMID 32814053]; SDF4 (IntAct) [PMID 32814053]; SEMA4G (IntAct) [PMID 32814053].
CASP6 interacts with SERPINA3 (IntAct) [PMID 32814053]; SF3B3 (IntAct) [PMID 32814053]; SH3GLB2 (IntAct) [PMID 32814053]; SHCBP1L (IntAct) [PMID 32814053]; SHOX2 (IntAct) [PMID 32814053]; SMG6 (IntAct) [PMID 32814053]; SNCA (IntAct) [PMID 32814053]; SNF8 (IntAct) [PMID 32814053]; SNW1 (IntAct) [PMID 32814053]; SP1 (BioGRID) [PMID 10103059]; SPATA12 (IntAct) [PMID 32814053]; SPATS1 (IntAct) [PMID 32814053]; SPRY4 (IntAct) [PMID 32814053]; SPRYD7 (IntAct) [PMID 32814053]; SPSB1 (IntAct) [PMID 32814053]; SRF (HPRD) [PMID 11387340]; SRP72 (HPRD) [PMID 9857079]; STUB1 (BioGRID) [PMID 31320752]; SYF2 (BIND) [PMID 16179924]; SYMPK (IntAct) [PMID 32814053]; SYNCRIP (IntAct) [PMID 32814053]; TAB1 (IntAct/BioGRID) [PMID 21900206]; TCAP (IntAct) [PMID 32814053]; TEN1 (IntAct) [PMID 32814053]; TENT5B (IntAct) [PMID 32814053].
CASP6 interacts with TERF1 (IntAct) [PMID 32814053]; TFAP2A (HPRD) [PMID 11438643]; TGM1 (IntAct) [PMID 32814053]; TGM5 (IntAct) [PMID 32814053]; TIGAR (IntAct) [PMID 32814053]; TMEFF2 (IntAct) [PMID 32814053]; TOP1 (HPRD) [PMID 9933635]; TP53 (IntAct) [PMID 32814053]; TP53BP1 (IntAct) [PMID 32814053]; TRAF1 (BioGRID/HPRD) [PMID 11098060]; TRIM23 (IntAct) [PMID 32814053]; TRIM67 (BioGRID) [PMID 36215168]; TRIM69 (IntAct) [PMID 32814053]; TUBB2A (IntAct) [PMID 32814053]; UBE2A (IntAct) [PMID 32814053]; UBE4A (BioGRID) [PMID 11802788]; UBE4B (HPRD) [PMID 11802788]; USP15 (BioGRID) [PMID 31952546]; VIM (HPRD) [PMID 11514563]; VPS54 (IntAct) [PMID 32814053]; WBP1L (IntAct) [PMID 32814053]; WDR31 (IntAct) [PMID 32814053]; WDR77 (IntAct) [PMID 32814053]; WNT7A (IntAct) [PMID 32814053]; XIAP (BIND/BioGRID) [PMID 15200957, 23074197].
CASP6 interacts with YIF1A (IntAct) [PMID 32814053]; ZBTB14 (IntAct) [PMID 32814053]; ZBTB8OS (IntAct) [PMID 32814053]; ZC2HC1C (IntAct) [PMID 32814053]; ZNF333 (IntAct) [PMID 32814053]; ZNF597 (IntAct) [PMID 32814053]; ZNF829 (IntAct) [PMID 32814053]; ZNG1C (IntAct) [PMID 32814053].